cellular response to thyroid hormone stimulus
Homo sapiens, Harmonizome dataset GO Biological Process Annotations

A change in state or activity of a cell (in terms of movement, secretion, enzyme production, gene expression, etc.) as a result of a thyroid hormone stimulus. (Gene Ontology, GO_0097067)

Link: http://amigo.geneontology.org/amigo/term/GO:0097067
Set type: biological process
Association: gene-biological process associations from curated gene annotations
Measurement: association by literature curation

Genes (11):
- KIT (KIT proto-oncogene, receptor tyrosine kinase)
- MED1 (mediator complex subunit 1)
- PPARGC1A (PPARG coactivator 1 alpha)
- CTSB (cathepsin B)
- KLF9 (KLF transcription factor 9)
- LMO2 (LIM domain only 2)
- GAS2L1 (growth arrest specific 2 like 1)
- CTSS (cathepsin S)
- CTSH (cathepsin H)
- CTSL (cathepsin L)
- GATA1 (GATA binding protein 1)
